Organism: Mus musculus
Source: MSigDB 2026.2.Mm, GO molecular function

Members (11):
Dcun1d1 Dcun1d2 Dcun1d3 Dcun1d4 Dcun1d5 Mdm2 Rbx1 Rnf7 Rnf7l Ube2f Ube2m

Set: GOMF_NEDD8_TRANSFERASE_ACTIVITY
NEDD8 transferase activity
Exact source: GO:0019788
